Disease: rheumatic fever
Species: Danio rerio
Database: Alliance of Genome Resources disease annotations
Description: A connective tissue disease that develops from an antecedent Group A Streptococcal pharyngeal infection and has symptom carditis, has symptom polyarthritis, has symptom chorea, has symptom erythema marginatum, has symptom subcutaneous nodules, has symptom arthralgia, has symptom prolonged PR interval, and/or has symptom fever.
Identifier: DOID:1586
Synonyms: Acute Articular Rheumatism; Acute Articular Rheumatisms; Acute Rheumatic Arthritides; Acute Rheumatic Arthritis; Acute Rheumatic Fever; Acute Rheumatic Fevers
Parent terms: is a rheumatic disease; is a arthritis; is a Streptococcal Infections
Child terms with annotated genes: rheumatic heart disease (38)
Evidence codes: IEA electronic annotation

Associated genes (11):
- mhc2dab (major histocompatibility complex class II DAB gene): implicated via orthology, IEA based on HLA-DQB1 (Hsa), HLA-DRB1 (Hsa)
- mhc2dbb (major histocompatibility complex class II DBB gene): implicated via orthology, IEA based on HLA-DQB1 (Hsa), HLA-DRB1 (Hsa)
- icam3 (intercellular adhesion molecule 3): marker via orthology, IEA based on ICAM1 (Hsa)
- mhc2d8.45b1 (major histocompatibility complex class II d8.45b1): implicated via orthology, IEA based on HLA-DQB1 (Hsa), HLA-DRB1 (Hsa)
- mhc2daa (major histocompatibility complex class II DAA gene): implicated via orthology, IEA based on HLA-DQA1 (Hsa)
- mhc2dga (major histocompatibility complex class II DGA gene): implicated via orthology, IEA based on HLA-DQA1 (Hsa)
- zgc:123107 (zgc:123107): implicated via orthology, IEA based on HLA-DQA1 (Hsa)
- si:busm1-194e12.8 (si:busm1-194e12.8): implicated via orthology, IEA based on HLA-DQA1 (Hsa)
- mhc2dgb (major histocompatibility complex class II DGB gene): implicated via orthology, IEA based on HLA-DQB1 (Hsa), HLA-DRB1 (Hsa)
- gc (GC vitamin D binding protein): implicated via orthology, IEA based on GC (Hsa)
- mhc2dcb (major histocompatibility complex class II DCB gene): implicated via orthology, IEA based on HLA-DQB1 (Hsa), HLA-DRB1 (Hsa)

Further genes annotated to more specific terms (28):
- igf1 (insulin like growth factor 1)
- snai1b (snail family zinc finger 1b)
- vcam1b (vascular cell adhesion molecule 1b)
- cd209 (CD209 molecule)
- inhbaa (inhibin subunit beta Aa)
- lef1 (lymphoid enhancer binding factor 1)
- baxa (BCL2 associated X, apoptosis regulator a)
- sele (selectin E)
- zeb2b (zinc finger E-box binding homeobox 2b)
- gsnb (gelsolin b)
- twist1b (twist family bHLH transcription factor 1b)
- mmp9 (matrix metallopeptidase 9)
- socs1a (suppressor of cytokine signaling 1a)
- gapdh (glyceraldehyde-3-phosphate dehydrogenase)
- zgc:153993 (zgc:153993)
- vcam1a (vascular cell adhesion molecule 1a)
- acta2 (actin alpha 2, smooth muscle)
- inhbab (inhibin subunit beta Ab)
- cd36 (CD36 molecule (CD36 blood group))
- zeb1b (zinc finger E-box binding homeobox 1b)
- socs1b (suppressor of cytokine signaling 1b)
- il10 (interleukin 10)
- gsna (gelsolin a)
- zgc:174904 (zgc:174904)
- zeb2a (zinc finger E-box binding homeobox 2a)
- snai1a (snail family zinc finger 1a)
- col1a1a (collagen, type I, alpha 1a)
- col1a1b (collagen, type I, alpha 1b)
